Short long bone
Homo sapiens, DisGeNET, all sources

UMLS: C1854912
Class: Finding

Score 0.1 to 0.3 (42):
- BGN (biglycan)
- COL2A1 (collagen type II alpha 1 chain)
- COL11A1 (collagen type XI alpha 1 chain)
- COL11A2 (collagen type XI alpha 2 chain)
- COMP (cartilage oligomeric matrix protein)
- CRMP1 (collapsin response mediator protein 1)
- SLC26A2 (solute carrier family 26 member 2)
- EVC (EvC ciliary complex subunit 1)
- FBN1 (fibrillin 1)
- FGFR3 (fibroblast growth factor receptor 3)
- GHR (growth hormone receptor)
- GPX4 (glutathione peroxidase 4)
- HSPG2 (heparan sulfate proteoglycan 2)
- INPPL1 (inositol polyphosphate phosphatase like 1)
- LBR (lamin B receptor)
- SMAD4 (SMAD family member 4)
- MATN3 (matrilin 3)
- ROR2 (ROR family WNT receptor 2)
- DDR2 (discoidin domain receptor tyrosine kinase 2)
- PTH1R (parathyroid hormone 1 receptor)
- RMRP (RNA component of mitochondrial RNA processing endoribonuclease)
- KYNU (kynureninase)
- TRIP11 (thyroid hormone receptor interactor 11)
- COG1 (component of oligomeric golgi complex 1)
- ADAMTSL2 (ADAMTS like 2)
- KIAA0586 (KIAA0586)
- KIAA0753 (KIAA0753)
- IFT172 (intraflagellar transport 172)
- PAM16 (presequence translocase associated motor 16)
- DYNC2I1 (dynein 2 intermediate chain 1)
- WDR35 (WD repeat domain 35)
- WDR19 (WD repeat domain 19)
- XYLT1 (xylosyltransferase 1)
- GNPTAB (N-acetylglucosamine-1-phosphate transferase subunits alpha and beta)
- DYNC2H1 (dynein cytoplasmic 2 heavy chain 1)
- ALG9 (ALG9 alpha-1,2-mannosyltransferase)
- TTC21B (tetratricopeptide repeat domain 21B)
- SLC10A7 (solute carrier family 10 member 7)
- DYNC2I2 (dynein 2 intermediate chain 2)
- B3GALT6 (beta-1,3-galactosyltransferase 6)
- EVC2 (EvC ciliary complex subunit 2)
- SH3PXD2B (SH3 and PX domains 2B)
